Transcription factor: ARID5A (AT-rich interaction domain 5A)
Species: Homo sapiens
Database: ChEA3 tissue library, liver
Content: genes co-expressed with the factor in samples of this tissue

Co-expressed genes (300):
RASAL3, SIPA1, CYTIP, TMC8, SEPTIN1, ACAP1, ARHGAP45, PVRIG, LINGO3, PIK3R5, SLA, ADGRE5, SYTL3, FYN, DEF6, THEMIS2, PTPRCAP, TBC1D10C, FCMR, ZFP36, ABI3, LSP1, SASH3, ARHGAP30, YPEL1,
RASSF5, LAX1, CCL3, IL16, CXCR4, LAT2, SLAMF6, KLRK1, PRKCH, TXK, NCR1, ZFP36L2, KLRF1, CORO1A, PSTPIP1, DUSP1, KLRD1, TIGIT, ALOX5AP, RUNX3, PTGER4, TRBC1, FGR, KIR2DL4, MYO1F,
NLRC3, ITGB2, PTPRC, CORO7, RP4-742C19.12, S1PR4, RASSF1, RAC2, CD53, IL2RB, ITGAL, TMIGD2, TYROBP, PIK3CD, GFI1, HCLS1, MAP4K1, TCIRG1, CCDC88B, RCSD1, PARP8, RNF166, EOMES, SH2D1B, APOBEC3G,
TRBJ1-5, GZMA, CARMIL2, PIK3IP1, PTGDR, CD247, MATK, FGD3, ARHGAP9, PPP1R16B, CCL4, TRAF3IP3, RP11-277P12.6, KLRC1, SH2D2A, CMC1, GIMAP1, PARVG, ARHGEF1, CD96, RP11-182I10.2, CD300A, LCK, APBA2, SMAP2,
LCP1, GIMAP6, TRGV10, TOMM20P2, STK10, KLRB1, HSH2D, TRGC1, ITK, IRF1, PTPN22, TRGJP2, JAKMIP1, TNFSF8, TRGV7, DUSP2, DENND2D, CD7, PITPNC1, ETS1, CXCR6, SLAMF7, CD2, SIRPG, TAGAP,
SYK, P2RX5, AOAH, GZMM, ICAM3, CST7, CD38, COLQ, GIMAP7, FSD1, CCND3, GRK2, IRF8, FCRL6, HCST, GIMAP1-GIMAP5, RHOH, CD160, LIMD2, RP11-402J7.2, BTG1, TRGV9, LCP2, NFKBIA, ZAP70,
IKZF3, CD244, INPP5D, RP11-23J18.1, IL2RG, IL10RA, CYTH4, TRBJ2-4, CD3E, KLRG1, TRGV8, ZDHHC20P1, TRBJ1-1, FOS, TRBJ2-1, IKZF1, AC013264.1, ARHGAP25, NCR3, PLCL2, CLEC2B, PTPN6, MYO1G, S1PR5, RP11-167N4.4,
PYHIN1, TRGC2, IGHV1OR15-1, RP11-294C11.4, LPXN, JUNB, PPP1R15A, GZMK, TRBJ1-4, TRBJ1-3, ZBP1, STAT4, SKAP1, NKG7, RP11-705C15.2, TRBJ2-2, TRBC2, UBASH3A, RP11-1094M14.7, CARD11, KIR3DP1, ABHD17A, LY9, EFHD2, TAPBP,
PIM2, GPR171, GNGT2, SH2D3C, RP11-1094M14.8, GZMOP, FASLG, CDK5R1, FCRL3, KRT73, TNFRSF1B, RUNX2, RASGRP1, MYBL1, RIN3, TRBJ1-6, TRBJ2-3, TSC22D3, SUN2, TRBJ2-7, RGS1, RP11-95M15.2, IL18RAP, TRDC, IL12RB1,
TRPM2, CCDC69, IFNL1, RP11-686D22.10, GSAP, SNX20, BCORP1, IL12RB2, JAK1, RCBTB2, PTPN4, CYRIB, CD8A, RASA2, TRAT1, H3-3B, CTSW, SLFN12L, TOX, GBP5, DOCK2, KLRC2, TRDJ1, SAMD3, EMB,
PWWP2AP1, CCL4L2, FTH1P22, CTD-2320J21.1, HLA-E, KIR2DL2, RP11-452K12.6, HAVCR2, CD6, AGTRAP, SIGLEC7, GNG2, TNFRSF4, DENND1C, PTGER2, KLRC3, RP11-1252D15.1, TRBJ2-2P, IER2, TRGJP1, AC004824.1, AC004824.2, GPR65, INPP4A, DOK2,
ADAM8, HLA-F, ARHGEF3, GPR68, GIMAP4, MEI1, GRK6, IPCEF1, RP4-738P11.4, TBCC, TKTL1, AC079199.2, E2F3P1, PLEKHF1, TNFRSF18, CD69, KLRC4-KLRK1, PTK2B, RASGRP2, MCTP2, TBX21, TRBJ2-5, IFITM1, CYFIP2, PTPN7
